# A2ML1-AS2

Organism: Homo sapiens
Source: Enrichr library lncHUB lncRNA Co-Expression
Set type: genes whose expression correlates most with the named gene across public RNA-seq samples
Resource: https://amp.pharm.mssm.edu/lnchub/

Genes (100):
ABHD12B AIRE ARID3B ATAD3B C19orf85 CDC25A CDX4 CFAP95 CRIPTO CRYGB DND1 DNMT3B DNMT3L DPPA2 DPPA3 DPPA4 DPPA5 FAM181A FKBP4 FLVCR1 FOXH1 FRAT2 GBX2 GDF3 GPR19
HES3 HESX1 HMGA1 HOXB1 IGF2BP1 JARID2 KHDC1L KLF17 KLF18 KLRG2 L1TD1 LIN28A LIN28B MAD2L2 MAGOHB MRS2 NANOG NANOGP8 NLRP2 NLRP7 NODAL NOP2 NUDT15 OOEP OR5B12
OR5B2 ORC1 PHB2 PHC1 PIF1 POU5F1 POU5F1B PRDM14 PRR23B SALL4 SEPHS1 SERPINB9 SLC7A3 SP8 SPSB2 TEAD4 TERF1 TET1 TLE7 TMSB15B TNFRSF8 TPI1 TPRX1 TRIM60 TRIM71
TRIM75 TRIML2 USP28 USP44 UTF1 VENTX VRTN VSIG10 YARS2 ZFP42 ZFP57 ZIC3 ZNF157 ZNF296 ZNF398 ZNF492 ZNF589 ZNF600 ZNF676 ZNF682 ZNF723 ZNF878 ZSCAN10 ZSCAN2 ZYG11A
